Carnitine Synthesis
Rattus norvegicus, SMPDB, Enrichment Map gene sets

Identifier: SMP0000465
Note: members projected from human orthologs

Genes (5):
Aldh9a1, Shmt1, Setd7, Tmlhe, Bbox1
